GO term: DNA binding
Organism: Mus musculus
Source: Gene Ontology annotations (part 2 of 2)
Aspect: molecular function
Further genes annotated only to more specific terms: 928
Evidence codes: EXP inferred from experiment; IBA biological aspect of ancestor; IDA direct assay; IEA electronic annotation; IGI genetic interaction; IMP mutant phenotype; IPI physical interaction; ISA sequence alignment; ISO sequence orthology; ISS sequence or structural similarity; NAS non-traceable author statement; TAS traceable author statement
Any molecular function by which a gene product interacts selectively and non-covalently with DNA (deoxyribonucleic acid).
Identifier: GO:0003677
Parent terms: is a nucleic acid binding
Child terms with annotated genes: DNA secondary structure binding (42); bent DNA binding (3); damaged DNA binding (69); double-stranded DNA binding (1488); single-stranded DNA binding (127); DNA binding, bending (18); recombination hotspot binding (1); chromatin DNA binding (115); sequence-specific DNA binding (1493); DNA end binding (3); triplex DNA binding (2); G-quadruplex DNA binding (10); flap-structured DNA binding (2)

Genes annotated directly, continued:
- Sp2: enables, ISS PMID:15820306
- Sp3 (trans-acting transcription factor 3): enables, IDA PMID:14630713; ISS PMID:15820306
- Sp4: enables, ISO; ISS PMID:15820306
- Sp5: enables, ISS PMID:15820306
- Sp6: enables, ISS PMID:15820306
- Sp7: enables, IDA PMID:11792318; ISS PMID:15820306
- Sp8: enables, ISS PMID:15820306
- Sp9: enables, ISS PMID:15820306
- Spata24: enables, IDA (occurs in male germ cell) PMID:18418073; IBA
- Sphk1: enables, IEA; ISO PMID:12393916
- Spi1: enables, IDA PMID:15361867; IDA (has input H2-Ab1) PMID:7592651
- Spty2d1: enables, ISS; IBA; IEA; ISO
- Srebf1: enables, IDA PMID:11829742; IDA PMID:19244231
- Srebf2: enables, IDA PMID:11829742
- Srf: enables, IDA PMID:21098124; IEA
- Srrt: enables, IDA PMID:22198669
- Sry: enables, IDA PMID:8625802; ISO
- Ss18l1: enables, ISO PMID:14716005
- Stat3: enables, IDA PMID:11579100; IDA PMID:12746441; IDA PMID:15096606; IDA PMID:15659653; 2 more
- Stat4: enables, IDA PMID:12213961; IEA
- Stat5a: enables, IDA PMID:10485657; IDA PMID:12147240; IDA PMID:12388746; IDA (occurs in epithelial cell; occurs in mammary gland) PMID:12388746; 1 more
- Stat5b: enables, IDA PMID:10485657; IDA PMID:12147240; IDA PMID:22801370; IEA; 1 more
- Surf6: enables, IDA PMID:9548374
- Swap70: enables, IDA PMID:9642267
- Taf1: enables, IDA PMID:18722179; IEA
- Taf10: enables, IDA PMID:18722179
- Taf11: enables, IDA PMID:18722179
- Taf12: enables, IDA PMID:18722179; IBA; IEA; ISO
- Taf13: enables, IDA PMID:18722179
- Taf4: enables, IDA PMID:18722179; IBA
- Taf4b: enables, IBA; ISO
- Taf5: enables, IDA PMID:18722179
- Taf6 (TATA-box binding protein associated factor 6): enables, IDA PMID:18722179; IEA; ISO
- Taf9: enables, IDA PMID:18722179; ISO
- Tal1: contributes to, IDA PMID:9391090 | enables, IDA PMID:22835905
- Tbl1x: enables, IDA PMID:14980219
- Tbl1xr1: enables, IDA PMID:14980219
- Tbp: enables, IDA PMID:15601870; IDA PMID:18218637; IDA PMID:18722179; IEA; 1 more
- Tbpl2: enables, IDA PMID:17109819; IEA
- Tbr1 (T-box brain transcription factor 1): enables, IDA PMID:15584924
- Tbx19 (T-box 19): enables, IMP PMID:11447259; IDA PMID:12651892
- Tbx2: enables, IDA PMID:15843407
- Tbx20: enables, IDA PMID:14978031; IDA PMID:15843407
- Tbx21 (T-box 21): enables, IMP PMID:23616576; IEA
- Tbx5: enables, IDA PMID:11555635; IDA PMID:11572777; IDA PMID:12490567; IDA PMID:14978031; 3 more
- Tcf12 (transcription factor 12): enables, IDA PMID:1321336; IDA PMID:1922066
- Tcf3: contributes to, ISO; ISS | enables, ISS; ISO
- Tcf4: enables, IDA PMID:14762206; ISO; IEA
- Tcf7: enables, IDA PMID:12235125; IDA PMID:1827138
- Tcf7l1: enables, IDA PMID:16894029
- Tcfl5: enables, IDA PMID:15585666; ISO
- Tdg: enables, IDA PMID:21817016; IEA
- Tead2: enables, IDA PMID:7629195; IDA PMID:9502435
- Tead3: enables, IDA PMID:9502435
- Tead4: enables, IDA PMID:8702974; IEA
- Tfap2c: enables, IDA PMID:9765260; IEA; ISO
- Tfap2e: enables, IDA PMID:14572467; IDA PMID:15305293
- Tfe3: enables, IDA PMID:15994295
- Tfeb: enables, IDA PMID:15994295
- Tfpt: enables, ISS; IBA; ISO
- Tlx2: enables, IEA; ISA PMID:8099440
- Trex1: enables, IDA PMID:20871604; IEA
- Trim28: enables, IDA PMID:22442485; IDA PMID:22801370; IEA; ISO
- Trnp1: enables, IDA PMID:23622239; IEA; IBA
- Trp63: enables, IDA PMID:16363065; IEA
- Trp73: enables, IDA PMID:16363065; IEA
- Ttc5: enables, IDA PMID:22362889
- Ttf1: enables, IDA PMID:7720715; IDA PMID:9049305
- Usf1: enables, IDA PMID:15466854; IEA
- Usf2: enables, IDA PMID:7523363
- Vdr: enables, IDA PMID:15601870; IEA; ISO PMID:11891224
- Ybx3: enables, IDA PMID:12433987
- Yy1: enables, IDA PMID:12527199; IDA PMID:15161869; IDA PMID:15574595; IEA; 1 more
- Zbp1: enables, IDA PMID:17618271; IEA; ISO
- Zbtb17: enables, IDA PMID:14560010; IEA
- Zbtb20: enables, IDA PMID:11744704
- Zbtb32: enables, IDA PMID:20544958; IEA
- Zbtb7a: enables, IDA PMID:15337766
- Zbtb7b: enables, IDA (has input Cp) PMID:7937772
- Zfp292: enables, IBA; ISO; IEA
- Zfp326: enables, IDA PMID:9809746; IEA
- Zfp422 (zinc finger protein 422): enables, IDA PMID:12952191
- Zfp467 (zinc finger protein 467): enables, IDA PMID:12426389
- Zfp512: enables, IDA PMID:38961301; IEA
- Zfp512b: enables, IMP PMID:38961301; IEA
- Zfp57: enables, IDA PMID:22495301
- Zfp628: enables, IDA PMID:15556296
- Zfp90: enables, IDA PMID:7576184
- Zic2: enables, IDA PMID:15465018; IDA PMID:18068128
- Zic4: enables, IDA PMID:15465018
- Zic5: enables, IDA PMID:15465018
- Zkscan17: enables, IDA PMID:17521633; IDA PMID:15169884
- Zscan21: enables, IDA PMID:8625807; IEA

Genes annotated directly: enables, IEA (497):
Rabgef1, Hoxc4, Kmt2b, Otud7b, Crxos, Ercc2, Rhox8, Zfp711, Rhox4b, Batf2, Rarb, Irx3, Phox2a, Erg, Upf1, Rfx8, Poldip2, Rhox2f, Pdx1, Pax7, Maff, Msx3, Polr1d, Brca1, H3f3c,
H2az1, Heyl, Bhlhe41, Nrl, Zfp957, Mnx1, H3f4, Pitx3, Nfatc4, Thrb, Tnp2, Irx1, Mixl1, Rfx3, Akap8l, H2ac11, Rhox10, Hmbox1, Rad51d, Cenpt, Rpa1, Rfc5, Sp140, Foxl3, H2ax,
Bend3, Rhox2b, H2al1a, Hoxa2, Slx4, H2al2a, Six6, Gtf3c1, Sub1, Zfp27, Cdc5lrt9, Gpbp1l1, Pax9, Esrrb, Zbtb6, Pole2, Irf5, Hoxc10, Polr3c, Pdcd5, Rfc4, Dlx4, Pou2af2, Hes3, Irx4,
Nr1h3, E2f7, H2ac20, Poll, Onecut3, Polr2c, Rhox3f, Polr3d, Zfp146, H1f9, H2ab3, Baz2b, Btaf1, Shox2, Onecut2, Dicer1, Adnp, Rad51, Zbed4, Nacc2, Rag2, Ash1l, Hmgxb3, Mef2b, Rhox3h,
Gbx1, Nfe2l3, Zhx3, Cxxc5, Zfhx3, Hoxc13, Fancm, Hoxd3, Cdx4, Foxe1, Pot1a, Xrcc3, Pot1b, Hoxb13, Nkx1-1, Kdm2a, Zfp1004, Hoxc9, Deaf1, Neil3, Zfhx2, Lbx1, Emx1, Rhox7b, Lig3,
Tox2, Rtel1, H2al1k, Zfhx4, Tial1, Polr1a, Mcm6, Rfc2, Hoxd11, Lhx1, Cenpa, Pou4f2, Zfp345, H2ac10, H3c1, Rfx5, Pou3f4, Stat2, Cers6, Zfp958, Nfatc2, Hoxd1, Rfx4, Asxl2, Cers3,
Phox2b, Dbx1, Hoxc5, Barhl2, Kdm5d, Hmgxb4, Eme2, Kdm2b, Hes5, Esrra, Nkx1-2, H2ab1, Edf1, Grhl1, Fbxo21, AI854703, Ercc5, Top2b, Pold2, Top3a, Gsc, H2ac12, Nacc1, Gsc2, Paxbp1,
Bend5, Obox8, Hoxb9, Isl2, Zbtb26, Rxrg, Lmx1b, Vsx2, Meox2, Rhox11, Myrfl, Samd1, Zfy1, Rfx2, Zbtb49, Rorc, Pitx1, Hoxb8, Rhox5, Ovol3, Polr3h, Dmc1, Macroh2a1, Pax1, Gtf2f1,
Zhx2, Mcm5, Hlx, Pola2, Aire, Gsx1, Rhox3c, Lhx5, Evx1, Rhox2d, Rtf1, Pbx2, Tbpl1, Mcm8, Rag1, Hoxa1, Hmx2, Cdx2, Cxxc4, Lig1, Tdp2, Obox3, Lhx2, Lmx1a, Kif22,
Hey1, Irx5, Sprtn, Pbx3, Ebf3, Setbp1, Ppara, Polr2k, Fbxl19, Evx2, Tgif2, Rad51b, Pms1, Gm9376, Tlx3, Uncx, H2ac22, Polr2j, Zfand6, Lhx4, Rhox4e, Sebox, Polr1b, Rhox12, Batf,
Bend2, Polr1c, Xpc, Isx, Hmgb1, Mcm4, Nthl1, Duxf4, Lcor, Duxbl1, Hmx3, Sim1, H2ac23, Zfy2, Esx1, Dbx2, Fan1, Xrcc6, Camta2, Bccip, Tet3, Cdc5lrt8, Kdm5c, H2ac1, Zfand3,
Gbx2, Poln, Meis3, Pou6f2, Zmynd11, Barhl1, Rhox13, H2al1m, Satb2, Duxf1, Sp110, H2al1j, Mcm7, Kat6b, Rhox9, Bend4, Vax2, Nkx6-3, Rfx6, Hdx, Hoxd12, Pin4, Xrcc2, Polm, Mybbp1a,
Obox5, Macroh2a2, Hoxd8, Irx6, H1f10, Mcm9, Nfkb2, Wrnip1, Rhox4d, Rhox4g, Nfil3, Alx1, Hoxc12, Arid5a, Pou5f2, Rhox2g, Vsx1, Bend7, H2ac4, Orc3, H2ac24, Hes7, Msx1, Banp, Gmeb2,
Asxl3, Polr2b, Barx1, Cdx1, Pbx4, Otud7a, Orc4, Cers4, Camta1, Srcap, Fbh1, Nkx2-2, Lcorl, Stat6, Lhx9, Zfp879, Six2, Mutyh, Nkx2-9, Top1mt, Foxn2, Rhox2c, Lbx2, Helz, H2al1e,
Nkx3-2, H2ac13, Hoxa3, Cphx1, Dlx6, Rhox4f, Hoxc11, Bsx, Arx, Hoxb2, Obox1, Cxxc1, Hoxb3, Prox2, Cenpw, Supt6, Wt1, Dhx58, Cers2, Kin, Hopx, Rax, Nobox, Rev3l, Polr1e,
Hmga2, H2al1n, Hoxa9, Batf3, Nkx6-1, Rhox2h, Xrcc5, Nr1h5, Tmpo, Zbed6, Pgr, Apex2, H2bw2, H2ac21, Mcmdc2, Otx1, Obox6, Etv3l, Emx2, Hoxc6, Rhox4c, Alx4, Pax3, Gen1, Rad18,
H2ac8, Brip1, Nkx2-3, Myrf, Rhox7a, H2al1o, Sp100, Shprh, Ar, Hoxd4, Noto, Dntt, Gata5, Obox7, Mcm3, Otx2, Tcf7l2, Tnfaip3, Uimc1, Irx2, Rhox3g, Polk, Rxrb, Rorb, En2,
Eepd1, Rfx7, Hhex, Zfand5, Tgif1, Erfl, Asxl1, Prrx2, Dclre1a, Duxf3, Nfkbiz, Obox4, Ifih1, Polr3b, Polr2e, Bend6, Rpa3, Dmtf1l, Polr2f, Nkx2-4, Nfe2l1, Majin, Ercc3, Top3b, Cers5,
Orc6, Gcfc2, Rel, Ssrp1, Polr2l, Polr3a, Hes6, Pou4f3, Tlx1, H3c13, H2ap, Zfx, Mcm2, Mkx, H2az2, Adnp2, Lhx6, Hoxb6, Hoxa6, Vax1, En1, Lhx8, Rhox1, Rad51c, H2aj,
Mus81, Runx2, Prop1, Zeb2, Lhx3, Dek, Gmeb1, Nfilz, Polq, Wdhd1, Zfp101, Nkx2-6, H2ab2, H2ac7, Polrmt, H2ac6, Pcna, H2al1b, Setdb2, Hes2, Meox1, H2ac15

Genes annotated directly: enables, ISS; IEA; ISO (32):
- Ager (advanced glycosylation end product-specific receptor)
- Aifm2 (apoptosis-inducing factor, mitochondrion-associated 2)
- Alb (albumin)
- Ccdc25 (coiled-coil domain containing 25)
- Cenps (centromere protein S)
- Clock (clock circadian regulator)
- Dna2 (DNA replication helicase/nuclease 2)
- Ehf (ets homologous factor)
- Endov (endonuclease V)
- Foxo4 (forkhead box O4)
- Hinfp (histone H4 transcription factor)
- Impdh1 (inosine monophosphate dehydrogenase 1)
- Irf7 (interferon regulatory factor 7)
- Lyl1 (lymphoblastomic leukemia 1)
- Mterf2 (mitochondrial transcription termination factor 2)
- Nme1 (NME/NM23 nucleoside diphosphate kinase 1)
- Nupr1 (nuclear protein transcription regulator 1)
- Oasl1 (2'-5' oligoadenylate synthetase-like 1)
- Pkp1 (plakophilin 1)
- Pkp2 (plakophilin 2)
- Rev1 (REV1, DNA directed polymerase)
- Rtf2 (replication termination factor 2)
- Sap30l (SAP30-like)
- Smarcb1 (SWI/SNF related BAF chromatin remodeling complex subunit B1)
- Supv3l1 (suppressor of var1, 3-like 1 (S. cerevisiae))
- Tbx6 (T-box 6)
- Thap11 (THAP domain containing 11)
- Tlr8 (toll-like receptor 8)
- Wdr48 (WD repeat domain 48)
- Whr1 (winged helix repair factor 1)
- Zc3h12a (zinc finger CCCH type containing 12A)
- Zfp219 (zinc finger protein 219)

Genes annotated directly: enables, IEA; ISO (61):
- Xrcc4 (X-ray repair complementing 4)
- Ighmbp2 (immunoglobulin mu DNA binding protein 2)
- Nfe2 (nuclear factor, erythroid derived 2)
- Sfpq (splicing factor proline/glutamine rich (polypyrimidine tract binding protein associated))
- Hesx1 (homeobox gene expressed in ES cells)
- Fosl1 (fos-like antigen 1)
- Arid4a (AT-rich interaction domain 4A)
- Esr1 (estrogen receptor 1 (alpha))
- H2ac25 (H2A clustered histone 25)
- Pold1 (polymerase (DNA directed), delta 1, catalytic subunit)
- Parp1 (poly (ADP-ribose) polymerase family, member 1)
- Tert (telomerase reverse transcriptase)
- Slpi (secretory leukocyte peptidase inhibitor)
- Polg (polymerase (DNA directed), gamma)
- Pms2 (PMS1 homolog2, mismatch repair system component)
- Zfp513 (zinc finger protein 513)
- Arid5b (AT-rich interaction domain 5B)
- Fosl2 (fos-like antigen 2)
- Ercc6 (excision repair cross-complementing rodent repair deficiency, complementation group 6)
- Alx3 (aristaless-like homeobox 3)
- Trex2 (three prime repair exonuclease 2)
- Nkx2-1 (NK2 homeobox 1)
- Zhx1 (zinc fingers and homeoboxes 1)
- Mpg (N-methylpurine-DNA glycosylase)
- Top1 (topoisomerase (DNA) I)
- Eme1 (essential meiotic structure-specific endonuclease 1)
- Pole (polymerase (DNA directed), epsilon)
- Polb (polymerase (DNA directed), beta)
- Nr4a3 (nuclear receptor subfamily 4, group A, member 3)
- Morc3 (microrchidia 3)
- Wrn (Werner syndrome RecQ like helicase)
- Nr1h4 (nuclear receptor subfamily 1, group H, member 4)
- Arid4b (AT-rich interaction domain 4B)
- Kdm5a (lysine demethylase 5A)
- Akap8 (A kinase anchor protein 8)
- Foxp3 (forkhead box P3)
- Zfp341 (zinc finger protein 341)
- Gtf2a1 (general transcription factor II A, 1)
- Top2a (topoisomerase (DNA) II alpha)
- Foxf1 (forkhead box F1)
- Stat1 (signal transducer and activator of transcription 1)
- Foxe3 (forkhead box E3)
- Dot1l (DOT1 like histone lysine methyltransferase)
- Kdm5b (lysine demethylase 5B)
- Rc3h2 (ring finger and CCCH-type zinc finger domains 2)
- Rps3 (ribosomal protein S3)
- Topors (topoisomerase I binding, arginine/serine-rich)
- Prox1 (prospero homeobox 1)
- Sirt6 (sirtuin 6)
- Ing2 (inhibitor of growth family, member 2)
- Irf2 (interferon regulatory factor 2)
- Nr5a1 (nuclear receptor subfamily 5, group A, member 1)
- Ctcfl (CCCTC-binding factor like)
- Hnrnpu (heterogeneous nuclear ribonucleoprotein U)
- Crx (cone-rod homeobox)
- Ankrd1 (ankyrin repeat domain 1)
- Sox13 (SRY (sex determining region Y)-box 13)
- Arid1a (AT-rich interaction domain 1A)
- Exo1 (exonuclease 1)
- Arid1b (AT-rich interaction domain 1B)
- Six1 (sine oculis-related homeobox 1)

Genes annotated directly: enables, ISS; ISO (13):
Carf, Cenpx, Colec11, Ddx3x, Huwe1, Lrrfip1, Msl3, Nme2, Qrich1, Rad51ap1, Rnf4, Snapc4, Zkscan3

Genes annotated directly: enables, IBA (28):
- Atad5 (ATPase family, AAA domain containing 5)
- Baz1a (bromodomain adjacent to zinc finger domain 1A)
- Chd1 (chromodomain helicase DNA binding protein 1)
- Chd2 (chromodomain helicase DNA binding protein 2)
- Chd6 (chromodomain helicase DNA binding protein 6)
- Chd7 (chromodomain helicase DNA binding protein 7)
- Chtf18 (CTF18, chromosome transmission fidelity factor 18)
- Crlf3 (cytokine receptor-like factor 3)
- Cry1 (cryptochrome circadian regulator 1)
- Dnase1 (deoxyribonuclease I)
- Dnase1l1 (deoxyribonuclease 1-like 1)
- Dnase1l2 (deoxyribonuclease 1-like 2)
- Dnmt3c (DNA methyltransferase 3C)
- Lin9 (lin-9 DREAM MuvB core complex component)
- Mtf2 (metal response element binding transcription factor 2)
- Nabp1 (nucleic acid binding protein 1)
- Nabp2 (nucleic acid binding protein 2)
- Phf1 (PHD finger protein 1)
- Phf19 (PHD finger protein 19)
- Pogk (pogo transposable element with KRAB domain)
- Smarca2 (SWI/SNF related BAF chromatin remodeling complex subunit ATPase 2)
- Smarca4 (SWI/SNF related, matrix associated, actin dependent regulator of chromatin, subfamily a, member 4)
- Smc1a (structural maintenance of chromosomes 1A)
- Thrap3 (thyroid hormone receptor associated protein 3)
- Timeless (timeless circadian clock 1)
- Wdr76 (WD repeat domain 76)
- Yaf2 (YY1 associated factor 2)
- Zfp654 (zinc finger protein 654)

Genes annotated directly: enables, ISO (31):
- Cr2 (complement receptor 2)
- Creb3 (cAMP responsive element binding protein 3)
- Dmbt1 (deleted in malignant brain tumors 1)
- Dtd1 (D-tyrosyl-tRNA deacylase 1)
- Foxa2 (forkhead box A2)
- Foxd3 (forkhead box D3)
- Hnrnpa1 (heterogeneous nuclear ribonucleoprotein A1)
- Mlx (MAX-like protein X)
- Msl3l2 (MSL3 like 2)
- Ncbp2 (nuclear cap binding protein subunit 2)
- Neurog1 (neurogenin 1)
- Nfic (nuclear factor I/C)
- Nhej1 (non-homologous end joining factor 1)
- Npm1 (nucleophosmin 1)
- Pgbd1 (piggyBac transposable element derived 1)
- Plagl1 (pleiomorphic adenoma gene-like 1)
- Rad50 (RAD50 double strand break repair protein)
- Rpsa (ribosomal protein SA)
- Secisbp2 (SECIS binding protein 2)
- Setmar (SET domain without mariner transposase fusion)
- Snrpa (small nuclear ribonucleoprotein polypeptide A)
- St18 (suppression of tumorigenicity 18)
- Tardbp (TAR DNA binding protein)
- Tbx1 (T-box 1)
- Tbx22 (T-box 22)
- Tfap2a (transcription factor AP-2, alpha)
- Tfap4 (transcription factor AP4)
- Trim16 (tripartite motif-containing 16)
- Tstd1 (thiosulfate sulfurtransferase (rhodanese)-like domain containing 1)
- Zbtb10 (zinc finger and BTB domain containing 10)
- Zbtb16 (zinc finger and BTB domain containing 16)

Genes annotated directly: enables, IEA; IBA (30):
- H2bc12 (H2B clustered histone 12)
- H2bc27 (H2B clustered histone 27)
- Arid3b (AT-rich interaction domain 3B)
- Tigd5 (tigger transposable element derived 5)
- Tigd3 (tigger transposable element derived 3)
- H2bc21 (H2B clustered histone 21)
- Cenpb (centromere protein B)
- Tigd4 (tigger transposable element derived 4)
- H2bc9 (H2B clustered histone 9)
- H2bc22 (H2B clustered histone 22)
- H2bc18 (H2B clustered histone 18)
- Banf2 (BANF family member 2)
- Jrk (JRK helix-turn-helix protein)
- H2bl1 (H2B.L histone variant 1)
- Chd5 (chromodomain helicase DNA binding protein 5)
- Smarca1 (SNF2 related chromatin remodeling ATPase 1)
- Chd4 (chromodomain helicase DNA binding protein 4)
- Tshz1 (teashirt zinc finger family member 1)
- H2bc26 (H2B clustered histone 26)
- Tigd2 (tigger transposable element derived 2)
- Rfc1 (replication factor C (activator 1) 1)
- H2bc14 (H2B clustered histone 14)
- Chd3 (chromodomain helicase DNA binding protein 3)
- Otp (orthopedia homeobox)
- Tshz3 (teashirt zinc finger family member 3)
- Tshz2 (teashirt zinc finger family member 2)
- Arid3c (AT-rich interaction domain 3C)
- Spo11 (SPO11 initiator of meiotic double stranded breaks)
- Jrkl (Jrk-like)
- H2bc3 (H2B clustered histone 3)

Genes annotated directly: enables, IEA; ISS; IBA; ISO (4):
- Tnp1 (transition protein 1)
- Lyar (Ly1 antibody reactive clone)
- Palb2 (partner and localizer of BRCA2)
- Hp1bp3 (heterochromatin protein 1, binding protein 3)

Genes annotated directly: enables, IEA; ISS; ISO (11):
Apex1, Blm, Ddx11, Dlx3, Hmgb2, Ino80, Kat6a, Pola1, Pou2af3, Tet1, Trp53

Genes annotated directly: enables, ISO; IEA (6):
Cbfb, Gli1, Sod2, Myt1l, Zfp395, Ets2

Genes annotated directly: contributes to, IEA; ISO (5):
- Drap1 (DR1 associated protein 1)
- Ercc1 (excision repair cross-complementing rodent repair deficiency, complementation group 1)
- Gtf3c2 (general transcription factor IIIC, polypeptide 2, beta)
- Gtf3c6 (general transcription factor IIIC, polypeptide 6, alpha)
- Mre11a (MRE11A homolog A, double strand break repair nuclease)

Genes annotated directly: enables, IEA; IBA; ISO (4):
Arid2, Smarca5, Lig4, H2bc1

Shown not to apply (11):
- Ezh1 (enhancer of zeste 1 polycomb repressive complex 2 subunit): enables, IDA PMID:19026781
- Hipk1 (homeodomain interacting protein kinase 1): enables, ISS PMID:9748262
- Hipk2 (homeodomain interacting protein kinase 2): enables, IDA PMID:9748262
- Hipk3 (homeodomain interacting protein kinase 3): enables, ISS PMID:9748262
- Mbd5 (methyl-CpG binding domain protein 5): enables, ISS
- Mbd6 (methyl-CpG binding domain protein 6): enables, ISS
- Obox2 (oocyte specific homeobox 2)
- Runx1t1 (RUNX1 translocation partner 1): enables, IDA PMID:15509789
- Spen (spen family transcription repressor)
- Strbp (spermatid perinuclear RNA binding protein): enables, IDA PMID:7744952
- Thra (thyroid hormone receptor alpha)

Complexes and other annotated entities (6):
- FACT complex: enables, NAS PMID:21454601
- HBO1-4.2 histone acetyltransferase complex: enables, ISS
- HBO1-4.3 histone acetyltransferase complex: enables, ISS
- HBO1-5.2 histone acetyltransferase complex: enables, ISS
- HBO1-5.3 histone acetyltransferase complex: enables, ISS
- MBD3/NuRD nucleosome remodeling and deacetylase complex: enables, NAS PMID:22560079
